# membrane depolarization during cardiac muscle cell action potential

Organism: Mus musculus
Source: Gene Ontology annotations
Aspect: biological process
Evidence codes: IBA biological aspect of ancestor; IDA direct assay; IEA electronic annotation; IMP mutant phenotype; ISO sequence orthology; ISS sequence or structural similarity

The process in which cardiac muscle cell membrane potential changes in the depolarizing direction from the negative resting potential towards the positive membrane potential that will be the peak of the action potential.

Genes annotated directly (10):
- Scn1b (sodium channel, voltage-gated, type I, beta): involved in, IMP PMID:17884088; IBA; IEA; ISO
- Camk2d (calcium/calmodulin-dependent protein kinase II, delta): involved in, IDA PMID:20877009
- Scn10a (sodium channel, voltage-gated, type X, alpha): involved in, IEA
- Scn4b (sodium channel, type IV, beta): involved in, IBA; IEA; ISO
- Scn3b (sodium channel, voltage-gated, type III, beta): involved in, IBA; IEA; ISO
- Scn5a (sodium channel, voltage-gated, type V, alpha): involved in, IDA PMID:20877009; ISO; IEA
- Sptbn4 (spectrin beta, non-erythrocytic 4): involved in, IDA PMID:20877009
- Cacna1c (calcium channel, voltage-dependent, L type, alpha 1C subunit): involved in, ISS; ISO
- Ank3 (ankyrin 3, epithelial): involved in, IDA PMID:20877009
- Scn2b (sodium channel, voltage-gated, type II, beta): involved in, IBA; IEA; ISO

Further genes annotated to more specific terms (5):
Trpm4 Cacna2d1 Hcn4 Cacnb2 Cacna1d

Identifier: GO:0086012
Parent terms: is a membrane depolarization during action potential; part of cardiac muscle cell action potential
Child terms with annotated genes: membrane depolarization during AV node cell action potential (4); membrane depolarization during SA node cell action potential (3); membrane depolarization during Purkinje myocyte cell action potential (3); membrane depolarization during bundle of His cell action potential (3); membrane depolarization during atrial cardiac muscle cell action potential (3)
